Disease: complex cortical dysplasia with other brain malformations 9
Species: Drosophila melanogaster
Database: Alliance of Genome Resources disease annotations
Description: A complex cortical dysplasia with other brain malformations characterized by profoundly impaired motor and cognitive development apparent from early infancy that has material basis in homozygous mutation in the CTNNA2 gene on chromosome 2p12.
Identifier: DOID:0061138
Synonyms: CDCBM9
Parent terms: is a autosomal recessive disease; is a complex cortical dysplasia with other brain malformations
Evidence codes: IEA electronic annotation

Associated genes (1):
- alpha-Cat (alpha Catenin): implicated via orthology, IEA based on CTNNA2 (Hsa)
